ARF12 (AT1G34310)
Arabidopsis thaliana, AGRIS AtRegNet

Confirmed direct targets, PMID 25533953 (1):
PGSIP3
